Experiment (factor, cell type, genome): CTCF BRAIN MM9
Species: Mus musculus (genes given as human orthologs)
Database: ChEA3, ENCODE ChIP-seq library
Content: genes bound by the factor in one ENCODE ChIP-seq experiment

Putative targets (1749):
SCAF8, UTP25, JAK2, ELMO1, NUDT12, LY6K, DAPK2, ZNF394, ZSWIM3, CLIC5, ITGA2, CDH6, GPR6, TAF1C, UNC50, VSNL1, PKN2, NECAP1, PTPN13, CCDC150, OLFM3, DNAJC14, TSFM, SNORA47, MARK3,
GORASP2, XKR4, RCAN3, ATXN7L3B, SFN, PLEKHA2, RASGEF1C, HACL2, BRIP1, INTS1, BECN1, PHYH, R3HCC1L, POFUT1, SPATA3, CCNF, TEKT5, ADD2, NT5E, MINDY3, TRMT6, MTSS1, GSTM4, TADA1, NSMCE4A,
LPAR3, DOP1A, SHISA2, HS3ST1, TAFA2, DUSP12, SPON1, FXN, CGREF1, CREBL2, METTL5, UNC5B, IQSEC1, ENC1, PLEKHH1, SLC25A38, ZCCHC4, ELOVL1, SCN3A, RAPGEFL1, SPART, NUP98, SGSM1, NQO2, DGAT1,
NR2C1, AHCTF1, ACER2, TRAF6, RFK, PSMD11, ZSWIM8, PCED1A, TMEM127, OGFR, ZNHIT2, CTNNA2, CCDC30, INSYN2B, PCDHGA9, IL15RA, FAM199X, MOAP1, TACO1, GNPDA2, SLIT2, FAM171A1, USP2, DUSP28, NOP10,
FAM110B, NTHL1, PRKAG1, GULP1, SGCZ, PCDHB11, GXYLT2, SEMA3G, RAB2B, TXNRD3, GOLGB1, DCAF10, C1QL2, ZSCAN29, TMEM164, TENT5A, EXT1, SH2B2, GDI1, ABCD4, NECAB2, MDH1B, VPS37D, GALNT4, MFSD8,
ERO1A, GATAD1, RARS2, EIF2B4, HS1BP3, FUZ, RRS1, PEX11B, DHRS7, RNASEL, RNF215, CFAP58, AFG1L, H1-9P, IRX5, FGGY, FGFR3, MAP4K5, PIGW, MAB21L2, CNTLN, BAG6, NOX4, NIPSNAP2, LIN7B,
YLPM1, DHRS4, CPSF1, SNX33, ADAMTS14, YAE1, SETDB2, PHF8, FOXRED2, PCDH15, RPS17, NUP50, DISP2, NGRN, SLC9A1, VPS9D1, MFSD6L, BRD7, ZFP90, HOXD9, B3GLCT, GTF2H2, SORCS2, FAM171A2, COPS5,
DDX18, MFHAS1, TCHP, POFUT3, GIMAP8, BTBD6, SYNGR1, FLNB, SLC50A1, RO60, SHF, TSGA10, TAB1, MARS2, PDS5B, PPAT, ANO3, ZFP41, PDE1C, PPP3R1, PEG10, RCC2, ITGA8, MED22, JPH4,
ALDH3A2, LAMA4, NARF, IL17RD, OSBPL7, CHD9, FKBP4, NPHP1, CTSL, FLII, SLC39A9, RNPC3, EXOSC1, SH3RF1, ABCC1, CHD1L, SMIM1, ARRB1, SCAND1, BACE2, SDAD1, AIRN, SS18L1, RAB29, ARHGEF18,
ROR2, BOLA3, ALDH7A1, GLE1, GASK1A, METAP1, FAM181B, HCN3, IRF4, CCNH, ELOVL7, CYB561D1, ACKR3, TDRD12, OXR1, GNAZ, FAHD2A, S1PR1, TTBK2, ELMOD1, ENDOV, FIGN, AMFR, ECHDC2, TTPAL,
FBXW4, NOL9, PDGFRL, RNF216, ALDH5A1, TBX3, AASDH, TTC33, PIDD1, CRBN, AIFM3, CARM1, SLC48A1, PDCD2, LRRC59, TBC1D9, DOC2B, RBBP4, MAPK1IP1L, RDH10, GPR4, TMEM101, TCAM1P, TMOD4, DYNC1LI2,
PTCHD4, AGFG2, RDH11, CCDC122, SCAPER, TMEM121B, TPPP3, RAD51D, RXRG, CPEB3, WDR48, SRF, NLE1, RCC1, MRPS35, TNFRSF11A, SV2C, TRAPPC5, EEF2K, SLC35E4, SEZ6, PRSS35, CORO1A, LYSMD2, RTBDN,
MSL3B, DDX20, NPW, GGT5, TIMMDC1, CAPN5, EEIG2, SLC22A17, RSAD1, TMEM59, CDR2L, BTC, YTHDF2, POLR1F, OTOS, CDKL2, EPN2, ANKLE1, PECR, WNT9A, ELAC1, BAG5, SLC35F4, CLIP2, GRM1,
HJURP, CALB2, NPTX2, EXD2, SHISAL2A, THUMPD2, RUSC2, EDNRA, DTD1, RNF6, UBE2T, ACOT2, MOGS, ADGRA1, BTG3, NARS2, PAK1, NRF1, EML6, MALT1, EXOSC6, TRPC3, IL20RA, NXPH3, DNLZ,
FBXO34, BAHD1, GLUD1, RFLNB, ZCWPW1, HIF1AN, FBLN7, CHORDC1, CCDC107, IRAK4, GLT1D1, FAM168A, RAD17, ELF1, RPL36, MED17, WIPF2, NBEA, LIG3, CCDC85A, ELAVL4, MACROD1, WRNIP1, ULK3, SOX14,
RRP1, WNT9B, NOMO1, CCNT1, DIRAS2, SRP9, SRP68, TSTD3P, TREX1, PCBD2, DIP2B, MMP14, PHKG1, COL27A1, ATAD5, ETV3, TPD52L1, UNC79, HPS3, TMOD1, EBF2, RPS4Y2, SH3BP5, GOT2, DPP8,
CEBPA, NFE2, PCDH1, PPP2R5B, EPS8, ZFYVE26, ERP29, MED14, TNFAIP3, EZH1, ENTPD6, H1-4, PDZD9, NCSTN, CDH22, PRDM16, PCP4, AGFG1, KHNYN, S100A6, ST7L, DDX31, SLC52A3, RTCA, SCPEP1,
SGCE, GALNT10, RAI2, PPP2CB, PRODH2, AP3B1, DHX16, MSANTD1, SLC38A1, PMEPA1, P4HA1, PSME3, POLR3G, GPBP1L1, NNT, RWDD3, RETSAT, SLC25A29, FOXD2, MGAT5B, LIMK2, VKORC1, BCL2L1, SYN3, SNRNP40,
YDJC, SEZ6L, POLM, CDH1, MEAF6, SLC44A5, SSNA1, CDS1, FGD6, CDKL5, REPS2, CST3, PDE4B, BAZ2A, ATP6V0C, ACBD3, ZC3H14, TMF1, TTC32, KCTD8, SLC4A8, SRGAP3, NOLC1, TSLIG3C, SDC4,
DDX46, MTIF2, KDELR1, GNA14, MTDH, COIL, ANKRD28, DPH7, CCT7, LRWD1, UBAC2, TRIM24, CTNND2, MBNL3, RHPN1, B3GNT7, CUL5, FBXO6, CNTD1, NR4A1, GRIN3A, RPRD1A, NDUFC1, PIR, ZNF276,
ZFP2, EXOG, PRR13, FRMD6, MARVELD2, RASSF5, WDR33, LYRM7, ATXN7L1, CCDC121, RPL38, DEXI, CATSPER4, CREB3L2, TIPE3, LYSET, UBALD1, EPM2AIP1, IWS1, CCDC88A, ZZZ3, MPDU1, CASD1, KCNH5, ABHD14B,
TBCD, SLC35A5, DDX47, EIF5B, NOC4L, NHLRC1, ARHGAP26, VPS36, RSPO3, TMEM234, NEU1, PTPRE, SPATS1, NPLOC4, ARL2, SLC35G2, NOC3L, MAP7, CASP7, RPIA, TUBB4B, RSL1D1, STOML1, SAAL1, SLC5A11,
IRF2BPL, IRF9, LRP11, EXOSC8, ZBTB8A, STT3B, LRRTM4, CCDC91, MTF2, CTC1, EPDR1, SNX16, CACHD1, SCX, PRSS38, CHRM3, ASB1, IGSF10, RHBDD2, GLTP, WRAP73, MMADHC, SRD5A2, ZFPM1, TSC2,
DYNLL1, CRYZ, MDM2, ANKRD52, MPPED2, NSG2, PPM1F, PNPLA2, SH3GL1, DRD2, ANGPTL2, CCND1, MXI1, SMIM15, TXN2, NKD2, DUT, EXO1, PBDC1, CTSC, FUNDC1, CCDC6, CLEC2D, NECAB1, ARMC5,
PUM2, GAS1, WDR81, FGFR1, TMEM132E, GABRA5, ROMO1, PSMD12, MRPS18B, SHQ1, RWDD2A, FABP5, TMEM150A, TAF11, PGGHG, ORC5, RGS9, UBXN2B, NEGR1, SPTSSA, CGRRF1, MICAL1, ANKRD6, FOXI3, SNTB2,
RNF14, PSMD7, TOR1B, SMIM12, ARC, POU5F2, ARHGDIA, CDC7, TSC22D3, FAM13C, LURAP1, SCARB1, SPRYD4, SNORD83B, OSGIN2, NACC1, DBNDD1, ATP2A2, SIAH2, KCTD18, WDR41, ACBD5, ARHGAP39, TOMM5, PLPP6,
PEX3, TTYH1, BEND6, GGCT, ZNRF2, AFG3L2, PTPN7, SLC9A6, BMPR2, RUFY2, ECT2L, CLINT1, CENPI, GRK5, EID2B, MTHFD1L, GRPEL2, IER2, HS6ST2, ERFE, TWSG1, UNC119, OAF, HNRNPL, KLHL2,
GAA, SNORA17A, R3HCC1, ANKRD35, TSPAN6, CACNA1E, COL6A2, FAIM2, APBB2, CCDC87, SLAIN2, BATF3, TOMM22, SOAT1, CACNG7, PCDHA4, RNF2, PRKAG3, MIEN1, ATP2B1, NOP58, GPRIN3, EP400, MAPK6, RINT1,
MINDY1, UBE2I, IKZF1, APMAP, LRRC7, PFDN5, APP, NAE1, PGM5, CRTAC1, HSD17B10, SNORD32A, CLDN1, TMEM70, RPP14, RSPO2, PREPL, FBXL7, SCN8A, TMEM200A, PPP1R12A, GPRIN1, UBE3D, ALPL, MBD4,
WNT3, MKNK1, FANCA, AMPH, PAIP2, TUBB2A, SCMH1, ENDOD1, STIP1, FUCA1, BTG1, LRRTM1, GNG10, NRIP3, SPIN2A, ABLIM3, RBMXL2, UBL3, STEAP1, HPCAL1, DPP6, PCNT, ARFIP1, NAAA, APBA2,
SUCO, USP33, GFM1, NSMCE3, PRPF18, EXOC6, TIMM50, ZBTB33, STAG1, KANSL1, SCARB2, BNC2, FAM133B, MRPL34, PTPN18, MGAT4B, TNS3, PPIP5K2, NDRG3, RALGAPA1, CELF1, CACNB2, TEX264, FAF2, ETV1,
XYLB, TAP2, FZD7, TTC7B, OXNAD1, MTMR6, ARL15, OPRM1, PDGFD, FAM120A, FBXO38, EID2, MSGN1, TRHDE, PRR3, RBM45, SALL4, MDP1, ITGA9, MED4, MAN2A2, ABCC4, EXT2, KCTD7, CSNK2A2,
AAAS, GRIN2A, C1RL, SEMA4F, LGALS3BP, FYTTD1, AMDHD1, CCHCR1, ADCK5, ABRACL, HSPA4L, FAN1, MRPL58, PVALB, PTPRVP, TDRKH, RPRM, PDS5A, HECTD1, DNMBP, ATL1, SCARA5, NOL12, CMTM8, GALNS,
CHEK2, TRRAP, SIL1, ANXA5, IFT56, AFF4, CNTNAP1, SNHG11, FBXO22, LRCH1, CHN2, PINK1, THUMPD1, ATG16L2, NLGN1, GCLM, IRAK2, BIVM, ARHGEF40, DTD2, CIAO3, TPH2, MREG, CIZ1, PHTF1,
ZC3H10, AXIN1, SRA1, PGAM5, ARIH2, SYT10, ARID2, SLC35A1, HOXD10, PNISR, KNDC1, PIGO, MT3, RAB43, TTLL13, RASAL1, ATP5F1C, P4HTM, DKK1, FBXO7, DDX51, SMYD2, ABCB4, CHAF1B, FAABTP,
PPM1H, ZFC3H1, VPS54, NIFK, DNAJC1, AAMP, INTS14, INTS11, NUP58, MYRF, MAST1, NFS1, C1QBP, UTP6, ADAMTS8, INSYN2A, PLK3, CRIP2, MATN3, C1QL3, RPL10A, SYT12, RARS1, PAICS, LSM5,
PRRC2C, DTWD2, ADORA2A, GJC1, RPH3A, POU2F1, NDRG2, ALG5, TUBGCP4, LNX2, MLH3, OARD1, HS3ST5, TBC1D9B, SOX5, TSACC, UBC, VPS4A, MRM1, SAR1B, RUNDC1, LEPROTL1, KHDRBS3, RHOT1, GPR68,
WIF1, PRRG4, GATA6, ESYT1, CRPPA, OOEP, TUSC3, EOGT, KCTD6, PCDHGA8, JMJD7, LIX1, CPQ, KAT2B, NCOA4, ICA1, ASB6, TRAF4, SNRPB2, LEF1, ZFX, GNB2, CBX7, RAB26, ARID1B,
TIGD2, B4GALT4, PSAP, SKIC8, L3MBTL2, HPS1, GCN1, RABEP2, PTPRN, SLC37A1, CHRNA7, MROH5, ZC3H12B, CMTM6, GPR156, PPARA, SHPRH, MIR718, LMBRD1, NENF, SHROOM1, SCO1, KNTC1, SNHG7, CELF5,
EFNB1, TRPC4AP, TMEM44, SHCBP1, MFAP3L, ASPH, KCNK2, ZNF638, KSR2, B4GALT6, APOO, CFLAR, ZSWIM2, TMEM126A, COMMD1, HMOX1, WDR70, ARL5C, NPEPL1, MAPT, CLASP2, POLR3A, AKIRIN1, KIF23, EFHD2,
GREB1L, CKLF, MORN1, ANGEL1, GLS2, CPNE9, SMYD3, SARAF, UBE2QL1, SLITRK6, SAMD10, GIN1, AHDC1, TWF1, TMEM123, RAB2A, NCKIPSD, GRHL3, NELL2, EFNA4, SYNE2, ANP32B, GGT7, PRSS41, RGCC,
PCDHB3, DSTYK, MIPEP, SURF1, TTC34, ATG16L1, TNFRSF21, APC, FBXO17, MTMR12, FITM2, EPN1, TFCP2L1, HIF1A, ZCCHC24, CXXC1, UCHL5, NABP1, POLR2C, PGAP4, DEF6, HDDC3, LRP2, DNAJC15, RYR2,
STK3, AMIGO3, LRRC10, EIF3G, EDAR, CDK5RAP1, KDM7A, HASPIN, AARD, SMPDL3B, PLRG1, CDC25B, GFER, FAM124A, BCAS2, PNPLA3, PKD2, ZBTB6, CPT2, TAFA3, FBXO47, SLC7A6, SNAPIN, TLL2, STAT1,
EHD1, SCAP, ACCS, SLC35H1, TMEM50B, RFC2, SNTG2, RSF1, NAA20, ITIH5, RAB32, SMIM8, RNF217, LRATD2, DUSP5, NR2C2, NTNG2, RAPGEF1, PUS7, TMEM82, HYI, SEMA3F, FAM43A, TFEB, GMFB,
KXD1, HTR5BP, UBQLN1, VEPH1, MMAA, NBN, PARD3, ACSL6, AMZ1, ARV1, ATP6V1G2, MAP3K4, STAC, TPRKB, PLPP5, SACS, ADAM17, SURF4, EEA1, CERS5, PPID, DYSF, ROR1, TGM2, CSTF3,
INTS10, TMEM191C, PLEK2, PPME1, DCPS, TRO, CMYA5, ISYNA1, MIR449C, COMTD1, NPL, IFFO1, MFNG, HCN1, UBQLN4, BDH2, LAPTM4B, H4C6, CRISP2, TAF6L, MRPL23, MTMR10, AEBP2, GSG1L, SLC4A7,
ALKBH2, SLX1B, MCTP1, TIMP2, ADAMTSL5, ST6GAL1, UCP1, UFSP1, RPL5, HSD3B7, KRTCAP2, PCDHGC3, GLYR1, TMEM169, FSCN1, MAPK1, FBXO44, CLU, UQCRC1, NSMAF, LRRTM3, OCRL, NOTCH1, RAP1GAP, GDE1,
ORC3, GOSR1, MOCS2, SCRN1, GFRA1, TAPBP, NEK3, POU4F3, GFOD1, NOL11, SYBU, UQCRC2, GBA2, SPHKAP, IPPK, DCLK1, FYRD1, RAI14, ANO1, FLVCR1, CAMK2N1, MRPS16, SCG2, SEPHS1, MARVELD3,
ADPRS, TESK1, MECOM, MAPKAPK3, PARK7, COG2, CREBBP, PPP1R2, NDUFS2, DAG1, TMED5, EIF2B3, MEI4, COA8, CTBS, STAU2, SURF2, AIRE, IFT38, SAFB2, RPL11, ANO10, UGGT2, ENOPH1, CPSF6,
TCEANC, F11R, PIK3R5, CNIH1, ADAMTS15, PCDHGB6, CR2, PFKL, ITPA, KLHL11, RAD51AP2, FAM171B, GPCPD1, USP42, ABCA2, CCBE1, BCL7C, EDIL3, ZC3H13, IL6, PRMT3, PALM2AKAP2, FDXACB1, FRA10AC1, PHLDB2,
SAT1, FAM222A, GATD1, NOL3, FUT9, KCNMB4, PCDHGA7, MAN2B2, CIB1, SLC22A4, POLRMT, NEMP2, SPRED2, MED15, RPGR, DAPK1, TMC7, DNA2, PVR, PALM, SPOCK1, SLF2, PLEKHA8, ETF1, TTLL4,
TSR2, IDH3G, PXYLP1, RNF141, SEC24B, PPA2, DHRS13, PBX4, RFC3, HOMER3, ESS2, FLRT3, SLC26A6, DHFR, CUEDC1, CDC37, CALY, DNM1, SFXN2, EPS15, MTHFD2L, EVC2, THRB, OSTM1, PRKCQ,
EML3, CACNA1I, ADAMTS16, HOXA1, GRIK2, RNF144A, GDA, WDR18, ERMP1, GTF3C4, LPP, RAMP3, FADS1, PIH1D1, ESYT2, AP4E1, CENPS, CDAN1, HM13, CCDC90B, MIR1247, RASGEF1B, TRPM3, TBC1D2, MMP2,
RNPEPL1, CSRNP2, PTPRU, RPL22, FBXO42, PDGFC, HTR7, SNTG1, IER3, COMT, CHD1, HOXA5, NMRAL1, GNAI2, WBP4, INSR, PRRX1, MTUS2, B4GALNT1, NHLRC3, PPEF2, MTUS1, PIP5K1C, TTLL6, NSUN7,
PCYOX1L, EXTL3, SIX1, RETREG2, HSH2D, SAMD5, ELAVL3, DENND10, UTF1, NOL7, NRGN, EFR3A, KYAT3, DVL1, INPP5E, FZD3, CFDP1, NELFA, ABTB1, CD200, KBTBD8, FHIP2A, RPL26, PARL, UBE2E1,
HECTD2, EHD2, SLC7A10, RPL27, DAP3, MAP3K8, MYL12B, POU3F2, KIRREL1, HOOK2, KCNK13, MELTF, ING5, FAM20A, NOB1, IKBKG, SLC6A17, ZKSCAN8, ZKSCAN2, PCDHB14, PROB1, ANKRD44, IPO9, ACYP2, BCKDK,
LYRM9, PMPCB, DEF8, PRSS50, ARMCX1, PDRG1, PIGQ, ZC3H18, SLC44A3, CHSY3, KCNH8, PIK3IP1, PTPRO, ACVR1B, CSTF2, TM7SF3, IDUA, ANKRD46, SLC25A37, VLDLR, FAM53A, POLR2J, UQCC5, TMEM163, DIO3OS,
PRPF39, CLVS2, PCDHGA3, DET1, ECEL1, PREB, MAP4, HYOU1, TOR2A, SFRP5, TAL2, KPNA6, LRRC36, GYS1, ST8SIA6, SLC36A1, AARS2, EDARADD, DPP4, ITGA4, NEK4, SERTM1, UIMC1, TRIM71, ORMDL1,
BLVRA, AHRR, RBM24, SSBP3, KPNA4, CDIPT, ATG12, MRPL44, NECAP2, API5, TMEM14A, PPP1R3E, RDH14, DSEL, MND1, UBR7, ROGDI, MITF, IRAK1, IBA57, PPARGC1B, SERPINE2, PSMA6, TEKT4, PPP1R8,
SIRT1, MIOS, SBSPON, ECI1, TBC1D4, GRK4, AQR, SH3KBP1, TLNRD1, PRIMPOL, DNAJC11, MTMR1, ARPC3, NDUFAF4, CPE, ACP2, CFAP43, SCUBE3, TRIM14, MRAP2, ARL8B, RMDN1, ST6GALNAC3, CCS, COA5,
EIF3I, TLCD5, RPL18, SSR4, PCNX1, TRIP10, ATMIN, RAVER2, BACE1, SCRN2, DGCR6, TMEM130, UBE2K, CERK, OXCT1, ITPKB, MPC2, SLC46A3, ILDR2, CDH13, DGKH, BAK1, CORO2B, PPP1R12B, PPIF,
FRG1, SLC35D2, TATDN1, H4C14, VGLL3, TET3, MYO1B, LAMC3, CTSA, ADH5, LSM4, GTF2A1L, FSTL4, ZDHHC16, RPS3A, GATAD2A, PRSS48, DRC4, RANBP9, AIP, TDP1, LAP3, PCDHB17P, CAB39, GPRC5B,
DHX33, ACOT9, KLHL7, PTHLH, PTPN9, EFCAB14, KDM3B, KLHL24, BICDL2, PSMD6, PSTK, KCNJ6, TTC5, GLIPR1L1, SULF2, GNAI3, MED12L, RAB12, CDH11, ENTPD7, BOD1L1, GLI2, DRC2, CCDC177, MRPS2,
VPS52, SLC19A1, MOB3B, TGFBRAP1, RND1, CAPZA1, RCBTB1, ATAD2, RBM48, SCLY, ZFP28, FRMD3, SHB, PCSK7, PRDM1, MRPS33, RETREG1, THY1, RAB42, TMEM106C, LACC1, NME1, TLE3, RPS15, PLD2,
ANGPT2, CENATAC, PIKFYVE, UNC5C, NFE2L2, ONECUT3, GTF2A2, MRPL20, PRPF40B, TADA2B, ZC3H7A, MIR574, AMN1, HINT1, PKIG, XTBD1, THPO, MYL4, GEM, UQCC2, PRPF3, EP300, AKAP10, TRIM23, GJA4,
SMAD9, ESCO1, CEP76, RPL36A, ST3GAL1, SRSF7, DRC5, RNFT1, PCDHGA11, ABLIM2, RNF150, NDUFAB1, SELENOM, CAB39L, ASF1A, STK40, ST6GALNAC5, MATR3, RAI1, RHBG, ABCA3, MC1R, DSCR8, MRI1, AKAP13,
PTPRM, PHC1, CPZ, CAMK2D, EIF4A2, GPR37L1, GPR139, DPH3, TTF1, PHF6, GNPNAT1, LRP5, KCNH4, PIGH, NCK2, GSX2, ACTL6A, KATNBL1, PIGC, NUDT17, LSM11, RBL1, KIN, SFXN3, RPN2,
NOXO1, PIK3C2B, NAA60, SRSF2, HEMK1, NDUFAF6, IGSF11, KLF4, NDUFB7, PPP6R1, PMS1, AURKB, WDR26, SLC75A1, SLC39A8, CRISPLD2, POLR3E, RBPJL, FBN2, BOLL, KCNJ11, NOTUM, HVCN1, MFGE8, TOB1,
SYT7, FAM107B, SYCP2, KCNJ4, CDKN2A, ATXN7L2, OTX1, PIP5K1A, BCDIN3D, AFAP1L2, RPS18, ARSI, WWC2, MRPL39, CRLS1, STBD1, TAMM41, GANC, ITPK1, MYH11, PGBD1, ASB3, CCDC25, DNAAF4, RNLS,
THRA, ATAD2B, LLGL2, UBL5, ADAT1, FOXD1, TBCE, ASNS, TIMM8B, TRPA1, SMARCC2, SNRPD1, EFNA2, FMNL3, FAM220A, NAA16, TMEM115, TMBIM4, SLC35F1, FARP1, DTYMK, ADPRM, NDUFB10, FAM78A
